Organism: Drosophila melanogaster
Source: FlyBase signaling pathways

Members (12):
aph-1, mam, kuz, Su(H), Psn, pen-2, wry, Delta, Ser, Tace, N, Nct

Pathway: Notch signaling pathway core components (NTCH-C)
Identifier: FBgg0001064
Parent terms: subgroup of Notch signaling pathway (NTCH)
